Organism: Homo sapiens
Source: Gene Ontology annotations
Aspect: molecular function
Evidence codes: IDA direct assay

Genes annotated directly (1):
- SLC4A11 (solute carrier family 4 member 11): enables, IDA PMID:15525507

GO term: borate efflux transmembrane transporter activity
Enables the transfer of borate from the inside of the cell to the outside of the cell across a membrane.
Identifier: GO:0080139
Parent terms: is a efflux transmembrane transporter activity
